Unfavorable prognostic genes in Colon Adenocarcinoma (validation)
Homo sapiens, Human Protein Atlas

Genes (181):
- AATF: (potential, p 3.87e-5)
- ABI1: (potential, p 3.90e-4)
- ABLIM3: (potential, p 9.95e-4)
- ACER3: (potential, p 8.67e-4)
- ACVR1: (potential, p 7.38e-5)
- ADAM22: (potential, p 3.56e-4)
- ADO: (potential, p 8.19e-6)
- ADRB1: (potential, p 3.97e-4)
- ALAD: (potential, p 7.44e-5)
- ANXA2R: (potential, p 1.74e-4)
- ARCN1: (potential, p 9.44e-4)
- ARHGAP5: (potential, p 1.62e-4)
- ATG14 (autophagy related 14): (potential, p 2.71e-4)
- B4GALT1: (potential, p 7.32e-4)
- BAMBI: (potential, p 7.95e-4)
- BMI1: (potential, p 4.61e-5)
- BTBD3: (potential, p 9.61e-4)
- C17orf67: (potential, p 8.01e-4)
- C1orf116: (potential, p 1.93e-4)
- C1QTNF1: (potential, p 5.97e-5)
- C3orf38: (potential, p 8.67e-4)
- C5: (potential, p 1.70e-4)
- C9orf78: (potential, p 5.97e-4)
- CA3: (potential, p 2.89e-4)
- CABLES1: (potential, p 5.86e-4)
- CAMSAP1 (calmodulin regulated spectrin associated protein 1): (potential, p 3.52e-4)
- CCDC9: (potential, p 9.85e-5)
- CCDC90B: (potential, p 1.09e-4)
- CDKN2A: (potential, p 8.69e-4)
- CFAP92: (potential, p 1.50e-4)
- CIZ1: (potential, p 5.48e-5)
- CLCN4: (potential, p 1.06e-4)
- CMIP: (potential, p 4.15e-4)
- CNOT3: (potential, p 1.08e-4)
- COMMD3-BMI1: (potential, p 5.52e-4)
- COPS7A: (potential, p 1.55e-4)
- CPEB3: (potential, p 8.27e-4)
- CRELD1: (potential, p 1.83e-4)
- CRLF1: (potential, p 8.37e-4)
- CRMP1: (potential, p 1.81e-4)
- CST2: (potential, p 4.84e-5)
- DEPP1: (potential, p 4.08e-4)
- DGKE: (potential, p 4.54e-5)
- DPM2: (potential, p 8.85e-4)
- DPP7: (validated, p 5.06e-4)
- DPYSL2: (potential, p 1.11e-4)
- DUSP22: (potential, p 3.73e-4)
- EFNA5: (potential, p 5.43e-4)
- EIF4EBP1: (potential, p 6.26e-5)
- ELFN1: (potential, p 7.43e-4)
- ENSG00000249209: (potential, p 7.35e-4)
- ENSG00000285283: (potential, p 6.08e-4)
- EPN2: (potential, p 1.01e-4)
- ETV5: (potential, p 2.17e-5)
- FAM168A: (potential, p 8.87e-4)
- FBXW2: (potential, p 1.78e-5)
- FMOD: (potential, p 7.04e-4)
- FOXD1: (potential, p 1.82e-5)
- FUBP3: (potential, p 8.97e-4)
- FXR1 (FMR1 autosomal homolog 1): (potential, p 8.29e-4)
- GCH1 (GTP cyclohydrolase 1): (potential, p 4.52e-4)
- GDI1: (potential, p 1.72e-4)
- GIT2 (GIT ArfGAP 2): (potential, p 4.52e-4)
- GLB1L: (potential, p 1.39e-4)
- GOLGA2: (potential, p 4.12e-4)
- GOLGA7B: (validated, p 4.00e-4)
- GPR107: (potential, p 9.44e-4)
- GRK5 (G protein-coupled receptor kinase 5): (potential, p 2.36e-4)
- HIVEP2: (potential, p 3.59e-4)
- HOXC8: (potential, p 2.44e-4)
- HOXC9: (potential, p 7.86e-5)
- IFNGR2: (potential, p 7.45e-4)
- IGF1R: (potential, p 4.03e-5)
- IGFBP3: (potential, p 5.18e-5)
- ILDR2: (potential, p 2.04e-4)
- IRS2: (potential, p 3.53e-5)
- KANSL1: (potential, p 8.42e-4)
- KATNAL1 (katanin catalytic subunit A1 like 1): (potential, p 2.66e-4)
- KDSR: (potential, p 8.67e-4)
- KIDINS220: (potential, p 2.68e-4)
- KLHL21: (potential, p 5.17e-6)
- KLHL35: (potential, p 4.47e-5)
- LCA5: (potential, p 2.75e-4)
- LGALS8: (potential, p 5.24e-4)
- LIG3: (potential, p 2.66e-4)
- LIMS1 (LIM zinc finger domain containing 1): (potential, p 7.48e-4)
- LIN54: (potential, p 1.86e-4)
- LIPT2: (potential, p 3.81e-4)
- LRATD2: (potential, p 7.76e-4)
- LRRC32: (potential, p 2.96e-4)
- LRRC8A: (potential, p 1.37e-5)
- LYG1: (potential, p 6.23e-4)
- MAL2 (mal, T cell differentiation protein 2): (potential, p 2.25e-5)
- MAMLD1: (potential, p 9.92e-4)
- MAN1A2: (potential, p 5.45e-4)
- MAX: (potential, p 4.18e-4)
- MBNL2: (potential, p 6.40e-5)
- MBOAT2: (potential, p 3.77e-4)
- MCU: (potential, p 2.26e-4)
- MED27: (potential, p 5.09e-4)
- MIB2: (potential, p 7.55e-4)
- MICU1: (potential, p 7.42e-4)
- MIPOL1: (potential, p 5.71e-4)
- MMGT1: (potential, p 7.20e-5)
- MTAP: (potential, p 4.20e-4)
- NAB1: (potential, p 7.05e-6)
- NECAP1: (potential, p 4.29e-4)
- NRM: (potential, p 6.56e-4)
- OSBPL10: (potential, p 3.39e-4)
- PEAK1: (potential, p 2.17e-4)
- PELI2: (potential, p 2.88e-4)
- PGAP4: (potential, p 1.79e-4)
- PLOD3: (potential, p 6.82e-4)
- PLXDC2: (potential, p 7.36e-4)
- PMP22 (peripheral myelin protein 22): (potential, p 1.57e-6)
- PODXL2: (potential, p 1.87e-4)
- PRPSAP2: (potential, p 6.34e-4)
- PSMC2: (potential, p 1.46e-4)
- PSMD11: (potential, p 5.57e-4)
- PTPN14: (potential, p 5.78e-6)
- PTPN9: (potential, p 2.49e-4)
- RAB14: (potential, p 3.67e-4)
- RAB3A: (potential, p 9.45e-4)
- RBM18: (potential, p 7.94e-5)
- RBM33: (potential, p 4.22e-4)
- RC3H2: (potential, p 6.32e-4)
- RDH10: (potential, p 6.07e-6)
- REEP3: (potential, p 2.53e-4)
- RETREG3: (potential, p 7.85e-4)
- RFLNA: (potential, p 2.93e-5)
- RGS11: (potential, p 8.64e-4)
- RIC1: (potential, p 4.94e-5)
- RPL17-C18orf32: (potential, p 6.95e-4)
- RPL28: (potential, p 8.94e-5)
- RPL35: (potential, p 1.07e-4)
- RPL37A: (potential, p 4.61e-4)
- RPL7A: (potential, p 4.16e-4)
- RPLP1: (potential, p 2.62e-4)
- RPS20 (ribosomal protein S20): (potential, p 1.87e-4)
- RUSC2: (potential, p 6.18e-4)
- SCYL1: (potential, p 7.26e-5)
- SDR16C5: (potential, p 7.13e-4)
- SEC31A: (potential, p 2.83e-4)
- SEPTIN5: (potential, p 7.23e-4)
- SMURF2: (potential, p 8.57e-5)
- SNTB2: (potential, p 2.33e-5)
- SOX13: (potential, p 9.21e-4)
- SPAG9: (potential, p 7.43e-4)
- STK3: (potential, p 7.13e-4)
- STN1: (potential, p 5.00e-4)
- STXBP1: (potential, p 6.52e-7)
- SURF2 (surfeit 2): (potential, p 1.06e-4)
- TBC1D17: (potential, p 1.48e-4)
- TINAGL1 (tubulointerstitial nephritis antigen like 1): (potential, p 3.97e-4)
- TMEM245: (potential, p 3.48e-4)
- TMEM43: (potential, p 3.21e-5)
- TMEM51: (potential, p 6.32e-4)
- TMPRSS3: (potential, p 8.76e-4)
- TRNP1: (potential, p 2.18e-4)
- TSC1: (potential, p 1.18e-5)
- TTBK2: (potential, p 7.91e-4)
- TTI2: (potential, p 9.70e-4)
- TXNIP: (potential, p 2.14e-4)
- UBE2R2: (potential, p 7.12e-4)
- UBE2Z: (potential, p 3.14e-4)
- UBQLN1: (potential, p 5.96e-4)
- USP25: (potential, p 3.45e-4)
- VAT1: (potential, p 8.05e-4)
- VKORC1L1: (potential, p 4.01e-4)
- WBP2: (potential, p 2.24e-4)
- WDR20: (potential, p 4.10e-4)
- YIPF3 (Yip1 domain family member 3): (potential, p 9.47e-4)
- ZBTB6: (potential, p 8.74e-4)
- ZFYVE19: (potential, p 4.12e-4)
- ZHX1: (potential, p 3.64e-4)
- ZNF250: (potential, p 6.38e-4)
- ZNF425 (zinc finger protein 425): (validated, p 9.19e-4)
- ZNF473: (potential, p 5.68e-4)
- ZNF484 (zinc finger protein 484): (potential, p 6.85e-5)
- ZNF692: (potential, p 4.15e-5)
- ZNF79 (zinc finger protein 79): (potential, p 2.18e-6)
